mitochondrial complex III deficiency nuclear type 2
Rattus norvegicus, Rat Genome Database disease ontology annotations

A mitochondrial metabolism disease characterized by motor disability, with ataxia, apraxia, dystonia, and dysarthria, associated with necrotic lesions throughout the brain and has material basis in mutation in the TTC19 gene on chromosome 17. It has an autosomal recessive inheritance pattern.

Identifier: DOID:0060351
Synonyms: MC3DN2
Parent terms: is a mitochondrial complex III deficiency
Evidence codes: ISO sequence orthology

Genes annotated directly (1):
- Ttc19 (tetratricopeptide repeat domain 19): ISO from OMIM; ISO from ClinVar PMID:17576681
